RPS6KA4
Homo sapiens, Harmonizome dataset PhosphoSitePlus Substrates of Kinases

ribosomal protein S6 kinase, 90kDa, polypeptide 4. This gene encodes a member of the RSK (ribosomal S6 kinase) family of serine/threonine kinases. This kinase contains 2 non-identical kinase catalytic domains and phosphorylates various substrates, including CREB1 and c-fos. Alternate transcriptional splice variants of this gene have been observed but have not been thoroughly characterized. [provided by RefSeq, Jul 2008] (NCBI Entrez Gene Database, 8986)

Link: http://www.ncbi.nlm.nih.gov/gene/8986
Set type: kinase
Association: substrate-kinase associations from low-throughput or high-throughput phosphoproteomics data
Measurement: association by data aggregation

Genes (3):
- CREB1 (cAMP responsive element binding protein 1)
- RELA (RELA proto-oncogene, NF-kB subunit)
- RPS6KA4 (ribosomal protein S6 kinase A4)
